Organism: Rattus norvegicus
Source: miEAA, Published expressed tissue mature

microRNAs (278):
rno-let-7a-1-3p, rno-let-7a-5p, rno-let-7b, rno-let-7b-3p, rno-let-7c-1-3p, rno-let-7c-5p, rno-let-7d, rno-let-7d-3p, rno-let-7e, rno-let-7f-5p, rno-let-7i, rno-miR-1-3p, rno-miR-100-5p, rno-miR-101a-3p, rno-miR-101b-3p, rno-miR-103-3p, rno-miR-106b-5p, rno-miR-107-3p, rno-miR-10a-5p, rno-miR-10b-3p, rno-miR-10b-5p, rno-miR-1188-3p, rno-miR-1224, rno-miR-124-3p, rno-miR-125a-3p,
rno-miR-125a-5p, rno-miR-125b-5p, rno-miR-126a-3p, rno-miR-126a-5p, rno-miR-127-3p, rno-miR-127-5p, rno-miR-128-3p, rno-miR-129-1-3p, rno-miR-129-2-3p, rno-miR-129-5p, rno-miR-130a-3p, rno-miR-132-3p, rno-miR-133a-3p, rno-miR-133a-5p, rno-miR-133b-3p, rno-miR-135a-5p, rno-miR-135b-5p, rno-miR-136-3p, rno-miR-136-5p, rno-miR-137-3p, rno-miR-138-2-3p, rno-miR-138-5p, rno-miR-139-3p, rno-miR-139-5p, rno-miR-140-3p,
rno-miR-140-5p, rno-miR-142-3p, rno-miR-142-5p, rno-miR-143-3p, rno-miR-144-5p, rno-miR-145-5p, rno-miR-146a-5p, rno-miR-146b-5p, rno-miR-148b-3p, rno-miR-150-5p, rno-miR-151-5p, rno-miR-152-3p, rno-miR-153-3p, rno-miR-154-3p, rno-miR-154-5p, rno-miR-15b-5p, rno-miR-16-5p, rno-miR-17-5p, rno-miR-181a-1-3p, rno-miR-181a-5p, rno-miR-181b-5p, rno-miR-181c-5p, rno-miR-181d-5p, rno-miR-182, rno-miR-183-5p,
rno-miR-185-5p, rno-miR-186-5p, rno-miR-188-5p, rno-miR-18a-5p, rno-miR-190a-5p, rno-miR-191a-3p, rno-miR-192-5p, rno-miR-193a-3p, rno-miR-194-5p, rno-miR-1949, rno-miR-195-5p, rno-miR-196a-5p, rno-miR-196b-5p, rno-miR-196c-5p, rno-miR-199a-3p, rno-miR-199a-5p, rno-miR-19a-3p, rno-miR-19b-3p, rno-miR-202-3p, rno-miR-203a-3p, rno-miR-204-5p, rno-miR-206-3p, rno-miR-20a-5p, rno-miR-20b-5p, rno-miR-21-5p,
rno-miR-210-3p, rno-miR-211-3p, rno-miR-212-3p, rno-miR-214-3p, rno-miR-218a-5p, rno-miR-219a-2-3p, rno-miR-219a-5p, rno-miR-22-3p, rno-miR-22-5p, rno-miR-221-3p, rno-miR-222-3p, rno-miR-223-3p, rno-miR-23a-3p, rno-miR-23b-3p, rno-miR-24-2-5p, rno-miR-24-3p, rno-miR-25-3p, rno-miR-26a-5p, rno-miR-26b-5p, rno-miR-27a-3p, rno-miR-27b-3p, rno-miR-28-5p, rno-miR-290, rno-miR-296-5p, rno-miR-2985,
rno-miR-299a-5p, rno-miR-29a-3p, rno-miR-29a-5p, rno-miR-29b-3p, rno-miR-29c-3p, rno-miR-29c-5p, rno-miR-300-3p, rno-miR-300-5p, rno-miR-301a-3p, rno-miR-3085, rno-miR-30a-3p, rno-miR-30a-5p, rno-miR-30b-3p, rno-miR-30b-5p, rno-miR-30c-2-3p, rno-miR-30c-5p, rno-miR-30d-5p, rno-miR-30e-3p, rno-miR-30e-5p, rno-miR-31a-5p, rno-miR-320-3p, rno-miR-322-3p, rno-miR-322-5p, rno-miR-323-3p, rno-miR-324-3p,
rno-miR-324-5p, rno-miR-325-3p, rno-miR-326-3p, rno-miR-328a-3p, rno-miR-328a-5p, rno-miR-329-3p, rno-miR-33-5p, rno-miR-330-3p, rno-miR-331-3p, rno-miR-335, rno-miR-337-3p, rno-miR-337-5p, rno-miR-338-3p, rno-miR-338-5p, rno-miR-340-3p, rno-miR-340-5p, rno-miR-341, rno-miR-342-3p, rno-miR-342-5p, rno-miR-344a-3p, rno-miR-345-5p, rno-miR-34a-3p, rno-miR-34a-5p, rno-miR-34b-5p, rno-miR-34c-5p,
rno-miR-350, rno-miR-352, rno-miR-3559-5p, rno-miR-3573-3p, rno-miR-3584-5p, rno-miR-3588, rno-miR-361-5p, rno-miR-362-3p, rno-miR-363-3p, rno-miR-365-3p, rno-miR-369-3p, rno-miR-369-5p, rno-miR-370-3p, rno-miR-374-5p, rno-miR-376a-3p, rno-miR-376a-5p, rno-miR-376b-3p, rno-miR-376b-5p, rno-miR-376c-3p, rno-miR-378a-3p, rno-miR-378a-5p, rno-miR-379-3p, rno-miR-379-5p, rno-miR-380-3p, rno-miR-381-3p,
rno-miR-382-3p, rno-miR-382-5p, rno-miR-383-5p, rno-miR-384-3p, rno-miR-384-5p, rno-miR-409a-3p, rno-miR-409a-5p, rno-miR-410-3p, rno-miR-411-3p, rno-miR-411-5p, rno-miR-421-3p, rno-miR-423-5p, rno-miR-425-5p, rno-miR-431, rno-miR-433-3p, rno-miR-433-5p, rno-miR-434-3p, rno-miR-434-5p, rno-miR-450a-5p, rno-miR-451-5p, rno-miR-455-3p, rno-miR-466b-2-3p, rno-miR-466b-3p, rno-miR-466b-5p, rno-miR-483-3p,
rno-miR-483-5p, rno-miR-484, rno-miR-485-5p, rno-miR-487b-3p, rno-miR-488-3p, rno-miR-490-3p, rno-miR-490-5p, rno-miR-494-3p, rno-miR-495, rno-miR-496-3p, rno-miR-497-5p, rno-miR-499-5p, rno-miR-500-3p, rno-miR-503-5p, rno-miR-505-3p, rno-miR-505-5p, rno-miR-532-3p, rno-miR-532-5p, rno-miR-539-5p, rno-miR-541-5p, rno-miR-542-3p, rno-miR-542-5p, rno-miR-543-3p, rno-miR-551b-3p, rno-miR-582-3p,
rno-miR-582-5p, rno-miR-592, rno-miR-598-3p, rno-miR-652-3p, rno-miR-652-5p, rno-miR-664-3p, rno-miR-667-3p, rno-miR-672-5p, rno-miR-674-3p, rno-miR-702-3p, rno-miR-758-3p, rno-miR-770-3p, rno-miR-7a-1-3p, rno-miR-7a-5p, rno-miR-7b, rno-miR-872-5p, rno-miR-873-5p, rno-miR-874-3p, rno-miR-92a-3p, rno-miR-92b-3p, rno-miR-93-5p, rno-miR-96-5p, rno-miR-98-5p, rno-miR-99a-3p, rno-miR-99a-5p,
rno-miR-99b-5p, rno-miR-9a-3p, rno-miR-9a-5p

microRNA set: Spinal cordpars lumbalis
